# nuclease activity

Organism: Nakaseomyces glabratus CBS 138
Source: Gene Ontology annotations
Aspect: molecular function
Evidence codes: IEA electronic annotation

Catalysis of the cleavage of ester linkages within nucleic acids.

Genes annotated directly: enables, IEA (12):
- CAGL0K11506g
- CAGL0J09526g
- CAGL0F08327g
- CAGL0A03256g
- CAGL0J05566g
- CAGL0H08085g
- CAGL0M11220g
- CAGL0I02222g
- CAGL0M04345g
- CAGL0C02255g
- CAGL0J04356g
- CAGL0K12122g

Further genes annotated to more specific terms (32):
CAGL0C01925g CAGL0E02585g CAGL0E03520g CAGL0F00979g CAGL0G00374g CAGL0G01991g CAGL0H03355g CAGL0H04411g CAGL0H06149g CAGL0I06457g CAGL0I07931g CAGL0I09636g CAGL0J04246g CAGL0J04928g CAGL0J06820g CAGL0K06941g CAGL0L05874g CAGL0L10120g CAGL0M05159g CAGL0M05577g CAGL0M07513g CAGL0M11638g Cgai1 Cgai2 Cgai3
DSS1 IRE1 NUC1 POP2 RPR1 SSD1 VMA1

Identifier: GO:0004518
Parent terms: is a catalytic activity, acting on a nucleic acid
Child terms with annotated genes: endonuclease activity (21); exonuclease activity (16); DNA nuclease activity (9); RNA nuclease activity (20)
